Organism: Homo sapiens
Source: Human Phenotype Ontology gene annotations

Genes with this phenotype in their diseases (1):
- IKZF2 (IKAROS family zinc finger 2): immunodysregulation with variable immunodeficiency and autoimmunity (OMIM:621233, 2/2)

Phenotype: Increased central memory CD8+ T cell proportion
An increased proportion of central memory CD8-positive, alpha-beta T cells compared to the total number of T cells in the blood. These cells have the phenotype CCR7-positive, CD127-positive, CD45RA-negative, CD45RO-positive, and CD25-negative.
Identifier: HP:0410396
Synonyms: Increased proportion of central memory CD8-positive T cells
Parent terms: is a Abnormal central memory CD8+ T cell proportion; is a Increased memory CD8+ T cell proportion
